cerebellar Purkinje cell layer structural organization
Danio rerio, ZFIN single-gene phenotypes, by affected structure or process

The process that contributes to the act of creating the structural organization of the cerebellar Purkinje cell layer. This process pertains to the physical shaping of a rudimentary structure. The Purkinje cell layer lies just underneath the molecular layer of the cerebellar cortex. It contains the neuronal cell bodies of the Purkinje cells that are arranged side by side in a single layer. Candelabrum interneurons are vertically oriented between the Purkinje cells. Purkinje neurons are inhibitory and provide the output of the cerebellar cortex through axons that project into the white matter. Extensive dendritic trees from the Purkinje cells extend upward in a single plane into the molecular layer where they synapse with parallel fibers of granule cells.

Identifier: GO:0021693
Synonyms: cerebellar Purkinje cell layer structural organisation
Parent terms: is a anatomical structure arrangement; part of cerebellar Purkinje cell layer morphogenesis; part of cerebellar cortex structural organization
Aspect: biological process

Genes whose perturbation gives this phenotype (3):
- exosc3 (exosome component 3): (disrupted) rw0Tg + MO1-exosc3 ZDB-PUB-160520-7
- rbm7 (RNA binding motif protein 7): (disrupted) rw0Tg + MO1-rbm7 ZDB-PUB-160520-7
- exosc8 (exosome component 8): (disrupted) rw0Tg + MO2-exosc8 ZDB-PUB-160520-7
